increased protein localization to chromatin at ncRNA genes
Schizosaccharomyces pombe, PomBase single-locus phenotype annotations

A cell phenotype observed in the vegetative growth phase of the life cycle in which the localization of a protein to chromatin at non-coding RNA genes is increased.

Identifier: FYPO:0007011
Synonyms: increased protein localisation to chromatin at ncRNA genes; increased protein localization to chromatin at ncRNA genes during vegetative growth; increased protein localization to chromatin at non-coding RNA genes
Parent terms: is a increased protein localization to chromatin during vegetative growth

Genes whose perturbation gives this phenotype (1):
- sen1 (helicase Sen1): sen1delta (deletion, Chromatin immunoprecipitation experiment) PMID:31294478
